# ATP-dependent chromatin remodeler activity

Organism: Drosophila melanogaster
Source: Gene Ontology annotations
Aspect: molecular function
Evidence codes: IBA biological aspect of ancestor; IDA direct assay; IEA electronic annotation; IMP mutant phenotype; ISM sequence model; ISS sequence or structural similarity; NAS non-traceable author statement

An activity, driven by ATP hydrolysis, that modulates the contacts between histones and DNA, resulting in a change in chromosome architecture within the nucleosomal array, leading to chromatin remodeling.

Genes annotated directly (14):
- CG10445 (uncharacterized protein): enables, NAS PMID:19706533
- CG4049 (uncharacterized protein): enables, IBA
- CG7376 (uncharacterized protein): enables, NAS PMID:19706533
- Chd1 (Chromodomain-helicase-DNA-binding protein 1): enables, ISS; IBA
- Chd3 (Chd3): enables, IDA PMID:18250149; IBA; IEA
- dom (domino): enables, IEA
- Hel89B (Helicase 89B): enables, NAS PMID:19706533
- Ino80 (INO80 complex subunit): enables, IEA
- Iswi (Imitation SWI): enables, IDA PMID:10385622; IDA PMID:18535655; IDA PMID:20154359; ISM PMID:8521502
- kis (kismet): enables, IBA; IEA
- lds (lodestar): enables, NAS PMID:19706533
- Mi-2 (Mi-2): enables, IDA PMID:18250149; IDA PMID:19165147; IBA; IEA
- okr (okra): enables, IDA PMID:15105430
- XNP (XNP): enables, IMP PMID:23150573; ISS; IBA

Complexes and other annotated entities (9):
- INO80 chromatin remodeling complex: enables, NAS PMID:16618800
- Mi2/NuRD nucleosome remodeling and deacetylase complex: enables, NAS PMID:27117189
- CHRAC chromatin remodeling complex: enables, NAS PMID:11447119
- NuRF nucleosome remodelling factor: enables, NAS PMID:16821138
- SWR1 chromatin remodelling complex: enables, NAS PMID:32432549
- ToRC chromatin remodelling complex: enables, IDA PMID:22426536
- ACF chromatin remodeling complex: enables, IDA PMID:10385622
- RSF complex: enables, NAS PMID:18454204
- NoRC chromatin remodelling complex: enables, IDA PMID:22426536

Further genes annotated to more specific terms (2):
- Etl1 (Etl1)
- brm (brahma)

Identifier: GO:0140658
Synonyms: ATP hydrolysis-dependent chromatin remodeler activity; ATP-dependent chromatin remodeller activity; ATPase-dependent chromatin remodeler activity
Parent terms: is a ATP-dependent activity, acting on DNA
Child terms with annotated genes: histone octamer slider activity (4)
